microRNA: hsa-miR-885-3p
Species: Homo sapiens
Database: DIANA-TarBase v9

Targets supported by HITS-CLIP (1693):
AAMP, AASDHPPT, ABCA1, ABCA2, ABCA3, ABCB1, ABCB6, ABCB8, ABCC5, ABCC8, ABCG1, ABHD17B, ABHD2, ABHD3, ABHD8, ABI2, ABLIM1, ABLIM3, ABR, AC132217.2, ACIN1, ACO1, ACOT8, ACSL1, ACSL4,
ACSL6, ACTB, ACTN1, ACTN2, ACTN4, ACTR8, ACVR1C, ADAM23, ADAMTS4, ADAMTS9, ADARB2, ADCK2, ADCY2, ADCY5, ADCYAP1R1, ADGRA2, ADGRB1, ADGRB2, ADGRB3, ADGRF5, ADGRL1, ADGRL2, ADGRL3, AEBP1, AFDN,
AFF2, AFF4, AFG2B, AFG3L2, AFP, AGA, AGAP1, AGFG1, AGFG2, AGPAT3, AGPAT5, AGTRAP, AHCY, AHDC1, AK5, AKAP11, AKIRIN2, ALDOA, ALG8, ALK, ALS2, AMD1, AMFR, AMMECR1L, AMPH,
ANK1, ANK2, ANK3, ANKFY1, ANKHD1, ANKHD1-EIF4EBP3, ANKIB1, ANKRA2, ANKRD11, ANKRD24, ANKRD40, ANKRD44, ANKRD46, ANKRD50, ANKRD52, ANKS1B, ANKZF1, ANO3, ANO4, ANXA1, AP1G1, AP2M1, AP3D1, AP3M1, AP3M2,
APBB1, APLNR, APP, APPBP2, ARCN1, ARF3, ARFGAP2, ARFGAP3, ARFGEF3, ARHGAP1, ARHGAP12, ARHGAP20, ARHGAP26, ARHGAP35, ARHGAP5, ARHGDIB, ARHGEF10, ARHGEF12, ARHGEF17, ARHGEF18, ARHGEF25, ARHGEF7, ARID1A, ARID2, ARID3A,
ARID5B, ARIH1, ARL8A, ARMC5, ARNT2, ARPC5, ARRDC2, ARRDC4, ASB2, ASCC3, ASH1L, ASIC1, ASMTL, ASNS, ASXL1, ATAD1, ATF7IP, ATG2A, ATG2B, ATG9A, ATIC, ATL2, ATM, ATN1, ATOSB,
ATP11A, ATP11B, ATP13A1, ATP13A2, ATP1A2, ATP1A3, ATP5F1A, ATP5MC1, ATP6V1B2, ATP6V1C1, ATP6V1E1, ATP8A1, ATRAID, ATRNL1, ATRX, ATXN1L, ATXN2, ATXN2L, ATXN7, AUP1, AVL9, B3GAT1, B4GALT3, BACE1, BACE2,
BACH1, BAG3, BAG6, BAHCC1, BAZ2A, BBC3, BBS2, BBS4, BCAN, BCAS2, BCKDHA, BCL11B, BCL2, BCL2L13, BCL2L2, BCL7A, BDKRB2, BGN, BICD2, BICRAL, BIRC6, BLMH, BLTP1, BLTP2, BLTP3A,
BLVRB, BMPR1B, BOLA3, BOP1, BORCS5, BPTF, BRAF, BRD3, BRD4, BRSK2, BSN, BTAF1, BTBD10, BTBD3, BTD, BUD31, C11orf87, C12orf43, C1orf198, C2, C2CD5, C3, C3AR1, C4B, C5orf15,
C5orf24, CA11, CAB39, CABIN1, CABYR, CACHD1, CACNA2D1, CACNA2D3, CAD, CADM2, CADPS, CADPS2, CAMK2D, CAMKK1, CAMSAP3, CAMTA1, CAMTA2, CAND1, CANX, CAP1, CAP2, CAPN3, CAPRIN1, CASP2, CAST,
CAVIN1, CBR1, CBX6, CCDC107, CCDC22, CCDC47, CCDC71, CCDC80, CCDC85A, CCDC88A, CCKBR, CCN3, CCND1, CCNE1, CCNT2, CCP110, CCT6A, CD151, CDC40, CDH10, CDH13, CDH6, CDIPT, CDK14, CDK5R2,
CDK5RAP3, CDKL2, CDKL5, CDKN1C, CDYL, CECR2, CELF1, CELF2, CELF3, CELF4, CEP104, CEP126, CEP152, CEP76, CEP97, CERS1, CERS2, CERS5, CFL2, CHD3, CHD5, CHD6, CHD7, CHD9, CHGB,
CHID1, CHL1, CHMP1A, CHMP3, CHPF, CHRM3, CHST1, CIC, CKAP5, CLASP1, CLASP2, CLCC1, CLCN3, CLIP3, CLIP4, CLMN, CLN5, CLSTN1, CLSTN2, CLTC, CLVS2, CMTR1, CNDP2, CNKSR2, CNNM4,
CNOT1, CNOT2, CNPPD1, CNTNAP1, COG5, COG6, COG7, COLGALT1, COPG1, COPG2, COPS4, CORO1C, COX15, COX5A, COXFA4, CPD, CPEB2, CPLANE1, CPNE6, CPQ, CPSF7, CRACDL, CRBN, CREB3, CREBL2,
CRHR1, CRIM1, CRKL, CRLF3, CRNKL1, CRTAP, CRY2, CSMD1, CSNK1A1, CSNK1G3, CSPG4, CSTF2T, CTCF, CTDSPL2, CTNNA1, CTNNA2, CTNND2, CTPS1, CTSL, CUL4B, CUL5, CWF19L1, CYB5D1, CYLD, CYP26A1,
DAPK1, DAPK3, DCAF1, DCAF15, DCP2, DCTN1, DCTPP1, DCX, DDHD2, DDX5, DENND11, DENND3, DENND6B, DEPDC1B, DEPDC5, DGKA, DGKB, DGKI, DHCR7, DHX30, DHX33, DHX38, DIAPH1, DICER1, DIXDC1,
DLG2, DLG5, DLGAP2, DMXL2, DNAJA2, DNAJB11, DNAJB2, DNAJC10, DNAJC14, DNAJC8, DNM1, DNMT3A, DOCK4, DOK5, DPF2, DPP9, DPY19L3, DPYSL2, DPYSL3, DSCAML1, DST, DSTYK, DUS4L, DUSP15, DUSP16,
DUSP22, DUSP26, DYNC1H1, DYNC1I1, DYRK2, DZIP1, ECI1, ECPAS, EDC4, EDEM3, EED, EEIG1, EFCAB14, EFEMP2, EFHC1, EFNA1, EFR3A, EFR3B, EHD2, EHD3, EHMT1, EIF2AK1, EIF2B3, EIF3A, EIF4ENIF1,
EIF5A, EIF5AL1, ELAVL2, ELFN2, ELL2, ELMOD1, ELP3, EMC6, EMC7, ENO2, ENSG00000198211, ENSG00000244255, ENSG00000250644, ENSG00000254692, ENSG00000258461, ENSG00000258653, ENSG00000258830, ENSG00000272897, ENSG00000276418, ENSG00000281938, ENSG00000282034, ENSG00000282278, ENSG00000283208, ENSG00000284820, ENSG00000284989,
ENSG00000285505, ENSG00000285837, ENSG00000285932, ENSG00000287908, ENSG00000288674, ENSG00000288683, ENSG00000289517, ENSG00000289758, ENTPD6, EPAS1, EPB41L3, EPC2, EPG5, EPHA3, EPHA5, EPHA7, EPHB6, EPHX4, EPM2AIP1, EPOP, ERAL1, ERBB4, ERBIN, ERC1, ERCC4,
ERLIN1, ERMN, ESD, ESYT2, ETNK1, ETV3, EVI5, EXOC4, EXOSC2, EXT2, EXTL3, EZR, FAM110D, FAM114A1, FAM117B, FAM120C, FAM168A, FAM171A1, FAM219A, FAM219B, FAM47E-STBD1, FAM91A1, FANCL, FARP1, FARSA,
FASN, FBLN1, FBXL17, FBXO30, FBXO34, FBXO8, FBXW11, FBXW2, FBXW5, FBXW7, FCHO2, FER, FERMT2, FGD1, FGF2, FGFRL1, FHOD3, FKBP4, FKBP8, FLII, FLOT2, FLRT2, FMN1, FMNL2, FNDC10,
FNDC3A, FOCAD, FOS, FOXJ3, FOXK2, FRY, FRYL, FSIP1, FTO, FUBP3, FXR1, FYN, FZD6, GABBR1, GABBR2, GABPA, GABRB2, GABRB3, GAD1, GAD2, GAK, GALC, GALNT16, GALNT17, GALNT9,
GATAD2A, GATAD2B, GBA1, GBF1, GCN1, GDAP2, GGA2, GGA3, GGCX, GIGYF1, GIGYF2, GJB1, GLCE, GLDC, GLG1, GLRA1, GLRA2, GLUD1, GLYR1, GNA14, GNAQ, GNAS, GNB1, GNB1L, GOLGA7,
GORASP1, GOT1, GPATCH3, GPBP1, GPC1, GPC4, GPD2, GPM6B, GPN1, GPR137B, GPR6, GPR63, GPR85, GPRASP2, GPRC5B, GRAMD1B, GRAMD2A, GRIA1, GRIA2, GRIA3, GRIA4, GRID1, GRIK3, GRIK5, GRIN2A,
GRIN2D, GRN, GSG1L, GSK3B, GSKIP, GSPT1, GSS, GSTP1, GTF2H1, GTF2I, GTF3C1, GUCD1, H1-4, H2AC12, H2BC11, H2BC8, HACD3, HADHA, HADHB, HARS2, HCK, HCN1, HDAC4, HECTD3, HECTD4,
HELZ, HERC1, HERC2, HHATL, HIBADH, HIPK1, HIPK3, HIVEP2, HLA-A, HLA-E, HLA-F, HLF, HMGA1, HMGCS1, HNRNPA0, HNRNPA2B1, HNRNPK, HNRNPR, HOOK3, HP1BP3, HPS1, HRH2, HS6ST2, HSD11B1, HSDL2,
HSP90B1, HSPA14, HSPA4L, HSPE1, HTR1A, HTR2A, HTR6, HTT, HUWE1, IARS1, ICAM5, IDH3B, IFITM1, IFITM10, IFITM2, IFT80, IGF1, IGFBP3, ILF3, INA, ING1, ING2, INO80B, INO80B-WBP1, INO80D,
INPP1, INPP4A, INPP5J, INSIG1, INTS1, INTU, IPO13, IPO5, IQGAP1, IQSEC1, IRF2BP2, IRGQ, IRS2, ISYNA1, ITGA1, ITGA10, ITGA9, ITGB4, ITGB7, ITM2C, ITPR1, ITSN1, JAK1, JAZF1, JMY,
KALRN, KANSL1L, KANSL2, KAT6A, KAT6B, KBTBD11-OT1, KCNA4, KCNB2, KCNJ2, KCNK4, KCNMA1, KCTD12, KDF1, KDM1A, KDM3B, KDM4A, KDSR, KIAA0232, KIAA1549L, KIAA1671, KIDINS220, KIF1B, KIF3B, KIF3C, KIF5B,
KIF5C, KIFAP3, KIRREL3, KLF7, KLF9, KLHL36, KLHL5, KLHL7, KMT2A, KMT2D, KMT5B, KPNA1, KPNA3, KPNA4, L1CAM, LAMA2, LAMP2, LAPTM4A, LAPTM4B, LARP1, LARP1B, LATS1, LCP1, LEMD3, LETM1,
LETM2, LHX6, LIG1, LIMK1, LINC02210-CRHR1, LIPG, LMBRD1, LMTK1, LMTK2, LMTK3, LNPEP, LOC112694756, LOC127898563, LOC128031835, LOC128125822, LONRF1, LPCAT1, LPCAT4, LRFN3, LRFN5, LRIG1, LRIG2, LRP1, LRP1B, LRP2,
LRP4, LRPAP1, LRPPRC, LRRC47, LRRC49, LRRC7, LRRC8B, LRRC8D, LRRFIP2, LRRK1, LTA4H, LTBP2, LUZP1, LY6H, LYL1, LYSMD1, LZTS3, MACF1, MADD, MAEA, MAFK, MAG, MAGED1, MAGED2, MAGEE1,
MAGI1, MAMLD1, MAN1A1, MAN2A2, MANEA, MAP1B, MAP2, MAP2K1, MAP3K11, MAP3K7, MAP3K9, MAP4K5, MAPK3, MAPK8, MAPKAP1, MAPKAPK5, MAPRE1, MARCHF6, MARF1, MARS2, MAT2A, MATN2, MAZ, MBD6, MBNL1,
MBNL2, MBOAT7, MDH2, MDN1, MED13L, MED24, MED25, MED8, MEGF8, MEGF9, MEIS1, MEIS3, METTL17, METTL26, METTL9, MFAP3L, MFHAS1, MFN1, MFN2, MFSD1, MGAT1, MGAT3, MGAT4A, MGAT5, MGRN1,
MIA-RAB4B, MIA2, MINDY2, MINDY3, MKLN1, MKNK2, MLLT3, MMGT1, MMP17, MOB1A, MOBP, MOG, MON1B, MORF4L1, MPC2, MRPL1, MRPL13, MRPL2, MRPL20, MRPS10, MRTFB, MSI2, MT-ND5, MTCL2, MTERF2,
MTFMT, MTMR14, MTMR4, MTMR7, MTOR, MTPN, MTR, MTSS1, MTUS1, MYCBP2, MYH7, MYH9, MYLK, MYO10, MYO16, MYO18A, MYO1D, MYO5A, NAA25, NAA30, NAAA, NAB1, NACAD, NALCN, NAPA,
NAPB, NAPG, NARF, NBAS, NBDY, NBEA, NCAN, NCDN, NCKAP1, NCKAP1L, NCKIPSD, NCOA1, NCOA2, NCOA7, NCOR2, NDST1, NDUFA9, NDUFS1, NEGR1, NELFB, NEO1, NEURL1, NEXMIF, NF1, NFATC2IP,
NFIC, NFIL3, NFIX, NFKBIE, NFKBIL1, NFS1, NFX1, NGLY1, NIPSNAP1, NISCH, NOG, NOL3, NOM1, NOS1, NOTCH1, NOTCH2, NPTN, NPTX2, NPTXR, NR1D1, NR2F1, NR3C1, NREP, NRXN1, NRXN2,
NRXN3, NSD2, NSG1, NSMCE1, NTRK3, NTSR1, NUCKS1, NUDCD3, NUFIP2, NUP88, NUP93, NYAP1, NYAP2, OBI1, OLIG2, OPRL1, ORMDL2, OS9, OSBPL11, OSBPL1A, OSTF1, OXTR, PABIR1, PACS1, PAIP2B,
PAK1, PAK2, PAK3, PAM, PANK1, PAPOLA, PAQR8, PARD6A, PARG, PATL1, PBX1, PC, PCBP1, PCDH19, PCDH9, PCDHB15, PCDHB5, PCDHGB2, PCDHGC5, PCGF5, PCIF1, PCOLCE, PCSK1N, PDCD2L, PDCD6IP,
PDE1A, PDE1B, PDE8A, PDE8B, PDGFRA, PDHA1, PDHB, PDHX, PDS5B, PDXK, PDZD8, PEAK1, PEG10, PELI2, PELI3, PER3, PEX13, PEX26, PEX5, PEX5L, PEX6, PFKL, PFKM, PGAP4, PGD,
PGLS, PGM2, PGM5, PHC2, PHF2, PHF24, PHIP, PHKB, PHLPP1, PHLPP2, PHTF2, PI4KA, PI4KB, PIAS2, PICALM, PIGT, PIK3C2B, PIK3C3, PIK3CG, PIM3, PIN1, PINK1, PIP4K2A, PIP4K2B, PIP4P1,
PIP5K1A, PITPNA, PITPNM1, PLA2G15, PLA2R1, PLCB1, PLD3, PLEC, PLEK, PLEKHA1, PLEKHA3, PLEKHA6, PLEKHH1, PLK2, PLLP, PLOD2, PLOD3, PLPBP, PLPPR2, PLPPR4, PLRG1, PLXNA2, PLXNA4, PLXNC1, PNN,
PNPLA2, PNPO, POLDIP3, POLR3A, POLR3E, POU2F1, PPFIA3, PPM1D, PPM1E, PPP1CB, PPP1R13B, PPP1R14B, PPP1R2, PPP2R1B, PPP2R5B, PPP4R4, PRDM16, PRDM2, PRDX3, PRICKLE1, PRICKLE2, PRKAA2, PRKDC, PRMT1, PRMT2,
PRMT7, PROM1, PRPF40A, PRPF8, PRRC2A, PRRC2B, PSEN2, PSMC3, PSMC4, PSMD2, PSMD6, PSME3IP1, PSME4, PTCHD4, PTDSS2, PTGFRN, PTPA, PTPDC1, PTPMT1, PTPN13, PTPRA, PTPRD, PTPRF, PTPRK, PTPRM,
PTPRN2, PTPRO, PTPRT, PTPRZ1, PUM1, PUM2, PURB, PUS7L, PWWP2A, PWWP3B, QSOX1, R3HDM1, R3HDM2, RAB11FIP2, RAB1B, RAB2B, RAB30, RAB3C, RAB3GAP2, RAB4A, RAB4B, RAB5A, RAB9A, RAB9B, RABGAP1L,
RABL6, RAD1, RAD23B, RAD51C, RAI1, RALYL, RANBP9, RAP1GAP, RAPGEF2, RASGEF1B, RBFOX1, RBM12, RBM15, RBM26, RBM39, RBM5, RCAN1, REEP2, RELCH, RELN, REPS1, REPS2, RERE, RET, RETREG3,
RFX7, RGL1, RHBDF2, RHBDL3, RHOBTB3, RHOT2, RICTOR, RIF1, RIMS2, RNF103-CHMP3, RNF144B, RNF145, RNF146, RNF152, RNF170, RNF19A, RNF20, RNF7, RNMT, ROBO2, ROCK2, RORB, RPA1, RPA2, RPAP1,
RPAP3, RPRD1A, RPS6KA3, RRAGA, RRP12, RSBN1, RSF1, RSRC2, RSU1, RTF1, RTF2, RTL8B, RTN1, RTN3, RTN4, RUFY2, RUNDC3B, RUNX1T1, RYR2, SACM1L, SACS, SALL1, SAMD4B, SAMD8, SARS1,
SAXO4, SBNO1, SCAF11, SCAMP1, SCAP, SCAPER, SCN2A, SCN3A, SCN8A, SCP2, SCYL2, SDC3, SDCBP, SDF4, SEC14L2, SEC14L6, SEC22C, SEC24D, SEC31A, SEL1L, SELENOT, SEMA3C, SEMA6D, SENP6, SEPTIN3,
SEPTIN7, SERAC1, SERINC3, SERPINB6, SERPINE2, SESN3, SETD2, SEZ6L2, SF3B1, SFMBT2, SGCZ, SH3GL2, SH3GLB2, SH3PXD2A, SH3RF1, SHANK2, SHISA5, SHPRH, SIGLEC9, SIK2, SIK3, SIN3A, SIPA1L1, SIPA1L3, SLC12A2,
SLC12A5, SLC12A6, SLC13A3, SLC15A4, SLC16A2, SLC16A7, SLC17A5, SLC19A2, SLC1A4, SLC25A11, SLC25A14, SLC25A3, SLC25A36, SLC25A38, SLC25A46, SLC2A3, SLC30A4, SLC32A1, SLC35A2, SLC35B2, SLC35F2, SLC35F5, SLC35F6, SLC38A1, SLC38A10,
SLC39A14, SLC39A9, SLC41A3, SLC44A1, SLC44A2, SLC45A1, SLC49A4, SLC4A10, SLC4A3, SLC4A4, SLC4A7, SLC52A3, SLC5A3, SLC6A1, SLC6A11, SLC6A12, SLC6A15, SLC6A17, SLC7A5, SLC7A6, SLC8A1, SLC8A2, SLC9A1, SLC9A6, SLC9A7,
SLCO3A1, SLCO4A1, SLIT1, SLIT2, SLITRK1, SLITRK2, SLITRK5, SLK, SMARCA1, SMARCA2, SMARCA4, SMG1, SMIM13, SMIM30, SMU1, SMYD3, SNAP47, SNAP91, SND1, SNN, SNRNP200, SNRPD2, SNX14, SNX17, SNX2,
SNX5, SOCS6, SOCS7, SON, SORBS2, SORCS2, SORT1, SP2, SP3, SP4, SPAAR, SPATC1L, SPATS2, SPCS1, SPCS3, SPECC1, SPEN, SPIN1, SPOCK2, SPOP, SPRED1, SPRING1, SPRY4, SPSB4, SPTB,
SPTBN1, SPTBN4, SPTSSB, SRCAP, SREK1, SRF, SRSF11, SS18L1, ST18, ST3GAL3, ST3GAL6, ST6GALNAC5, ST7, STAU1, STBD1, STC1, STEEP1, STIM2, STIP1, STK35, STK38L, STK4, STMN2, STX16, STX1A,
STXBP1, STXBP5, STYX, SUOX, SUPT16H, SUPT5H, SUPV3L1, SV2B, SVOP, SYDE1, SYNDIG1L, SYNE1, SYNJ1, SYNRG, SYPL1, SYT17, SYT5, TAF10, TAF6L, TANC1, TANC2, TAX1BP1, TBC1D1, TBC1D8B, TBC1D9,
TBC1D9B, TBCEL, TBPL1, TCF12, TCN2, TCP1, TCTA, TDRD7, TEF, TENM2, TENM3, TENM4, TES, TESK1, TFAP2E, TGFBRAP1, THAP9, THBS1, THOC7, TIGD5, TIMM10, TIMMDC1, TLE1, TLE3, TLE4,
TLN1, TLN2, TM4SF18, TM9SF1, TM9SF4, TMCC1, TMCC2, TMED2, TMED9, TMEM101, TMEM106C, TMEM109, TMEM121B, TMEM132B, TMEM138, TMEM144, TMEM167A, TMEM178A, TMEM178B, TMEM185B, TMEM192, TMEM214, TMEM218, TMEM245, TMEM259,
TMEM268, TMEM33, TMEM52, TMEM63B, TMF1, TMOD1, TMOD2, TMPO, TMTC1, TMX3, TNFRSF1A, TNFRSF21, TNPO1, TNPO2, TNR, TNRC6B, TNRC6C, TNS1, TOLLIP, TOMM22, TOMM70, TOPORS, TP53BP1, TPBG, TPP2,
TPR, TRAF4, TRAK1, TRANK1, TRAPPC11, TRIM24, TRIM32, TRIM33, TRIM59-IFT80, TRIO, TRIP12, TRIQK, TRMT11, TRPC5, TRPM2, TRPV2, TRPV3, TRUB2, TSC1, TSC2, TSLIG3B, TSLIG3C, TST, TTBK2, TTC21B,
TTLL12, TTLL7, TTYH1, TTYH2, TUBA1B, TUBGCP2, TUG1, TYRO3, TYSND1, UBA1, UBA2, UBAC1, UBAP1, UBAP2L, UBE2F, UBE2H, UBE2J1, UBE2M, UBFD1, UBN2, UBOX5, UBP1, UBQLN2, UBR1, UBR3,
UBR4, UBR5, UBR7, UBXN10, UBXN4, UBXN6, UCKL1, UFL1, UFM1, UGT8, UHMK1, ULK2, UNC5B, UNC5C, UNC80, UQCC1, URB2, USP11, USP14, USP15, USP20, USP24, USP25, USP33, USP38,
USP47, USP48, USP5, USP54, USP8, UST, UTP20, UTP3, UTY, VAMP4, VAT1, VCPIP1, VDAC1, VEGFA, VEZF1, VLDLR, VMA12, VMA21, VMP1, VPS11, VPS13C, VPS33B, VPS35, VPS45, VPS9D1,
VTA1, VWA1, VWA5A, VWF, WDFY3, WDR48, WDR6, WDR7, WDR91, WDTC1, WFS1, WHRN, WIPF2, WIZ, WNK1, WRNIP1, WWC2, XKR4, XPO1, XPO6, XPR1, YAF2, YARS1, YME1L1, YTHDC1,
YTHDF3, YWHAQ, ZBED1, ZBED6, ZBED8, ZBTB10, ZBTB20, ZBTB24, ZBTB33, ZBTB44, ZC3H11A, ZCCHC12, ZCCHC24, ZCCHC3, ZCCHC7, ZDHHC12, ZDHHC16, ZDHHC17, ZDHHC6, ZFHX4, ZFYVE19, ZFYVE26, ZMPSTE24, ZMYM1, ZMYM2,
ZNF148, ZNF292, ZNF365, ZNF410, ZNF532, ZNF536, ZNF592, ZNF608, ZNF622, ZNF655, ZNF687, ZNF747, ZNF764, ZNF821, ZNRF2, ZRANB2, ZZEF1, ZZZ3

Targets supported by Luciferase Reporter Assay (1):
- CD276 (CD276 molecule)
